# RPS6KA5

Organism: Homo sapiens
Source: miEAA, NPInter mature

microRNAs (48):
- hsa-miR-1183
- hsa-miR-127-3p
- hsa-miR-128-3p
- hsa-miR-1283
- hsa-miR-130a-3p
- hsa-miR-130b-3p
- hsa-miR-144-3p
- hsa-miR-146a-3p
- hsa-miR-188-3p
- hsa-miR-18b-3p
- hsa-miR-199a-3p
- hsa-miR-199b-3p
- hsa-miR-19a-3p
- hsa-miR-19b-1-5p
- hsa-miR-204-5p
- hsa-miR-20b-3p
- hsa-miR-211-5p
- hsa-miR-216a-3p
- hsa-miR-23a-3p
- hsa-miR-23b-3p
- hsa-miR-27a-3p
- hsa-miR-27b-3p
- hsa-miR-3146
- hsa-miR-3164
- hsa-miR-3200-3p
- hsa-miR-330-3p
- hsa-miR-3681-3p
- hsa-miR-372-3p
- hsa-miR-378a-3p
- hsa-miR-378b
- hsa-miR-378c
- hsa-miR-422a
- hsa-miR-425-3p
- hsa-miR-4255
- hsa-miR-4287
- hsa-miR-4289
- hsa-miR-513a-3p
- hsa-miR-548d-3p
- hsa-miR-548m
- hsa-miR-548p
- hsa-miR-578
- hsa-miR-623
- hsa-miR-646
- hsa-miR-649
- hsa-miR-670-3p
- hsa-miR-744-3p
- hsa-miR-873-5p
- hsa-miR-93-3p
